Hellp Syndrome
Homo sapiens, Harmonizome dataset DisGeNET Gene-Disease Associations

A severe pre-eclampsia characterized by hemolysis, elevated liver enzyme and low platelet count. (Human Disease Ontology, DOID_13133)

Link: https://www.disgenet.org/browser/0/1/0/C0162739
Set type: disease
Association: gene-disease associations curated from genetic association studies
Measurement: genetic association by data aggregation from genome-wide association and other genetic association studies

Genes (75):
ABCG2, ACTB, ADAMTS13, ADM, AHSA1, AHSP, AIMP2, APC, CA9, CD40LG, CD46, CD59, CDKN1C, CFB, CFH, CFI, COX8A, CP, CRK, CXCL8, EBI3, ENG, EPHX1, ERVW-1, F2,
F5, FAS, FASLG, FLT1, GAPDH, GNB3, GPT, GRAP2, GSTM1, GSTT1, HADHA, HPGDS, HSPA4, HSPG2, IFNG, IL10, IL18R1, IL1B, IL1RN, LEP, LEPR, LGALS13, LNPEP, MAPK1, MAPK14,
MAPK3, MBL2, MTHFR, NOD2, NOS3, NR3C1, PAEP, PAH, PGF, POLDIP2, POTEF, RNF19A, SERPINE1, SERPINE2, SIRT4, SLC17A5, TFPI2, TGFB3, TLR2, TLR4, TNF, TPBG, VEGFA, VEGFC, VWF
